ITPR1 (Homo sapiens): relations recorded in MSigDB transcription factor motif sets

ITPR1 has its expression controlled by AHR; ATP12A; DDIT3; E2F1; EGR2; ETS1; ETS2; FOXO4; GATA6; IRF8; MAF; MAZ; NKX2-1; NR1H4; PITX2; RFX1; RUNX2; STAT5A; ZIC3.